ONECUT2 (one cut homeobox 2)
Homo sapiens, ChEA3 tissue library, pancreas

Content: genes co-expressed with the factor in samples of this tissue

Co-expressed genes (300):
FGFR4, FBLIM1, EGFL6, ONECUT1, ERBB3, HNF1B, PKDCC, ANXA13, GPRIN2, INAVA, PLXNB1, PLD1, ZNF69, TMEM63A, HDHD3, CGN, SLC38A11, DOK4, SEMA4G, ACAA1, MARCKSL1, RTKN, ELF3, ZFP36L2, MMP15,
ARHGEF40, RP5-1187M17.10, LYPD6B, MTND4P20, IGSF9, SCTR, MYO6, ADCY6, KIF13B, RBPMS, ESRP2, TDO2, CACNB3, KIF12, NDUFB2P1, RHEX, CD24, MPST, NDRG2, C1RL, RP11-731D1.1, RP11-400G3.5, PKHD1, SHROOM3, WNK2,
FGFR3, HNF4A, SNCAIP, SLC44A4, HMGCS2, HNF1A, TMEM98, ARHGEF16, CAMSAP3, NYNRIN, RP4-654C18.1, PLEKHG6, KIAA0319L, CRISP2, CDK18, CKB, QPRT, GJB1, ARSL, PRR15L, DNAJC22, MST1L, SPHK2, VIL1, AMT,
ZSWIM4, ASAP3, MFAP2, FUT6, SULT1E1, CCDC198, FILIP1L, LLGL2, TMPRSS3, SHC2, SLC17A4, GLYCTK, STK36, PAH, GALNT4, KLC4, EBF4, CYP2C19, SLC19A3, TRAF4, ALAD, EPHA1, SRC, STAP2, DACT2,
CYP2C9, PAQR8, SLC22A23, RP11-206P5.2, LDHAL6EP, COL9A2, FGFR2, NHERF4, TMEM198B, PGAP3, ABCC3, EFEMP2, PHETA1, MOV10, NCKAP5L, CAPN5, GRTP1, ZNF444, SLC49A3, CARD10, FARP1, RRBP1, PLEKHS1, PLEKHA6, MYO15B,
MTMR11, SLCO2A1, PLEKHH1, GATA6, ERBB2, CYP2C18, IQCE, LMBR1L, MUC3A, DGKQ, TLDC2, CSPP1, AC008171.1, HHEX, TEAD3, ADH6, ORM2, WBP1, RASSF7, RAB17, CORO2A, CAPN8, SLC25A29, ATAT1, CDX2,
NBEAL2, SLC67A1, SEMA6A, CYTH2, UGT2B7, SMARCA4, COQ10BP2, CLSTN3, CYP2C58P, TCF7L2, TJP3, VWA2, SH3RF2, DRC4, OBSL1, TLE2, PLEKHB1, F5, IFT140, CLK2, ABCD4, AC090774.2, PPFIBP2, MUM1, CNKSR1,
LRRC75B, MED25, RGL2, CCDC120, RP5-1115A15.2, CYBC1, STXBP2, PCBP4, SPINT1, RIPK3, MST1P2, EFNA1, FAM193B, TSPAN14, ATN1, ZFP36L1, TP53I11, REEP6, HEPH, MYRF, PTOV1, HIP1R, PGAP6, SPTBN5, CICP14,
WDR72, RP5-875O13.7, PCGF3, CTD-2005D20.1, RP11-1J11.1, CTDSP1, KLF5, LGALS3, SMARCC2, IHH, EPS8L2, THBS3, PALM3, NPC1L1, PRXL2B, PRSS8, GDPD5, OSBPL7, BDH2, NBPF15, ACSS1, NAA60, TEAD2, NR1I2, AC104772.1,
AGR2, PHYKPL, GSDMB, PIK3C2B, TNNI1, AFP, USH1C, MTND4P19, F11R, MICAL1, MYO7B, IL17RE, SH2D3A, BICDL2, RAPGEFL1, MXD4, CTA-331F8.1, SI, VTN, INTS3, SPPL2B, STAT6, COL27A1, SERPING1, HSD11B2,
FUT3, HSPG2, RP11-468N14.09, HABP2, ANXA9, MCRIP2P1, A4GNT, ADAMTS10, IKBKB, LYPLA2, SLC5A9, SLC27A3, MGRN1, IDH2, FHIP1B, PRDM16, MIER2, PACS2, LRCH4, LMO4, HID1, BRD3, DTX4, SOX4, ATXN7L3,
PDE7A, CCDC142, LMNTD2, ZSWIM8, KALRN, HDAC7, LAMB2, TTC23, TRIM15, RP3-363L9.1, NHSL3, LZTS2, LPAR2, LPIN3, TSPOAP1, ABCC10, PIGQ, TNFRSF14, BAAT, MAN2B1, CDC42EP1, INPPL1, CTD-2566J3.2, NECTIN2, SSR1P1
